PRDM6 (PR/SET domain 6)
Homo sapiens, ChEA3 tissue library, upper GI

Content: genes co-expressed with the factor in samples of this tissue

Co-expressed genes (300):
PXK, SPDYE21, RP11-713H12.2, RERG, NTF3, HMGN1P20, UBTFL8, DNAJB1, CPXM1, TVP23BP1, PKMP3, GULP1, RP11-507M3.1, STARD6, HOXA6, PRDX3P2, RP11-522B15.1, RP1-278E11.3, MCHR2, BTF3, AC016549.1, RPS29, RPL35A, RPL39P36, PJA1,
LRRN1, C11orf96, RNF7, UBA52P7, NR2F1, DUXA, FBXO17, POLR2G, TMEM176B, PRSS37, SEC63P1, GPC3, LAYN, EMP3, RP11-114H7.1, COL9A1, WASH2P, COL16A1, MYDGF, RP11-144C15.2, GPR153, RPL39, RP11-697E2.6, MTRES1, SKAP1,
VEPH1, RPL23P2, ENPP3, CYTL1, VN1R2, RPL24, FHL3, RP11-3K24.1, SERPINE2, SUMO2, RPL30, IL11RA, TMEM119, RP11-452N17.1, MFAP4, FPGT, FAUP1, RPS27, RP11-208P4.1, RPL13A, POLR2J, APBA2, EIF1, RSPO2, SH2D6,
LTBP4, RP5-864K19.6, ARMCX4, RPL11, ATP5MJ, POLR1F, ACSS3, GS1-184P14.2, DHRS7, RP11-832N8.1, HSP90AA5P, UCKL1, ZNF286A, CNPY2, LUZP2, PLK5, TCF21, CTD-2545M3.6, ABI3BP, CWC27, SEMA3D, FBXW10, EVA1B, RPL23AP65, RPL10AP1,
PMP22, COL14A1, RPL22, GALNT13, RP11-50D9.1, SUFU, KRT10, PXDNL, P3H4, GLT8D2, RPS12, LL0XNC01-116E7.5, GUSBP2, LSM10, STAG3L2, EIF3F, GASK1B, GUCY1B1, RPS20, RP11-591L14.1, RP11-209A2.1, CTC-329H14.1, RPS16, MRPL20P1, RPL10,
PHPT1, HECTD2, SNAI2, GTF2IRD2, ZNF677, RPL7P22, RPL35AP, RPL7AP23, RCBTB2, UBE2R2, NPAS3, MDK, SLC5A2, RP11-597G23.1, SPON2, RAB39A, CDKL3, CDH11, AC131263.1, USP9YP30, MTND4P9, BTN2A1, SSR2, CIRBP, ATP5MFP3,
MRPS24, EMC1, ABCG2, CSAD, IRF2, CTRC, ARHGEF40, TTLL9, RPL39P33, TENT5A, MTX2, ASB9, RP11-5O23.1, BEX3, PATL2, SLC5A10, CACNA1E, NDUFAF2, MAP2K6, SYT15, TMA16P2, PHB1P7, TEN1-CDK3, FXYD1, SPATA7,
RPS15A, RPL17P3, RPS3AP23, PCDHB15, CAMK1, SMARCAL1, RP11-724O16.1, RP11-45P15.2, SIRAL2, C18orf63, TSHZ3, AC011742.5, TOMM7, NPPC, RHOBTB3, RPL30P3, Z83313.1, SEC13, PEG3, SNRPD2P1, CTD-2206G10.2, SPACA9, RP9P, USP9YP12, TRABD2B,
AC012314.1, AC012314.2, AC012314.3, AC012314.4, AC012314.5, AC012314.6, HNRNPA1L3, PTN, AC093850.1, ST8SIA4, OLFML3, PXDN, ZNF530, HVCN1, RPL7P23, RPL13AP7, RP11-3L10.3, CTB-96E2.2, ZNF225, RP11-259P15.1, C15orf61, WDR73, NPIPB11, CACNB1, RPL17-C18orf32,
KGD4, COMMD6, HAMP, MGMT, GOLGA8N, RP11-92K2.2, ZEB2, TMEM221, TM6SF1, NT5C3AP1, FST, TSTD3P, RPL12P38, LHFPL5, RP9, CCN1, RPL18, PRICKLE1, HSPB6, TMEM255B, SNRPCP3, RPS13, RHCE, MXRA5, DACH2,
RP11-508N12.3, TRERF1, ANKRD39, GPANK1, PCDHGC3, DNAJC30, NDUFS5, B4GALNT4, RP11-466F5.9, SAT2, THBS2, OSTC, SLITRK6, RPL41, CCDC74BP1, PPIAP13, FBXL7, FZD2, BOLA2, AC005019.2, RPS28, GOLGA2P5, RPL36, MTIF3, RPS7,
RP11-80H18.3, RP11-195E2.1, RP1-28C20.1, TAFA5, RP11-844P9.2, RPL5, HS1BP3, RAB13, CTC-209L16.1, AC002400.1, RPL23, CTC-260F20.3, WDR41, LRP2BP, COL5A1, RPS3AP25, ZNF362, CCNB1IP1, CERS5, RP11-407P18.1, TMA7, NAPEPLD, SMIM20, COG5, C4BPB
